Organism: Caenorhabditis elegans
Source: Alliance of Genome Resources disease annotations
Evidence codes: IEA electronic annotation

Associated genes (1):
- ostb-1 (Dolichyl-diphosphooligosaccharide--protein glycosyltransferase 48 kDa subunit): implicated via orthology, IEA based on DDOST (Hsa)

Disease: congenital disorder of glycosylation Ir
A congenital disorder of glycosylation I that is characterized by failure to thrive, developmental delay, hypotonia, strabismus and hepatic dysfunction and has material basis in compound heterozygous mutation in the DDOST gene on chromosome 1p36.
Identifier: DOID:0080569
Synonyms: CDG1R; congenital disorder of glycosylation 1R; congenital disorder of glycosylation type 1R; congenital disorder of glycosylation, type Ir; DDOST-congenital disorder of glycosylation
Parent terms: is a congenital disorder of glycosylation type I; is a autosomal recessive disease
